Gene list: NCI-H2073
Species: Homo sapiens
Database: Harmonizome dataset Klijn et al., Nat. Biotechnol., 2015 Cell Line Gene Mutation Profiles
Description: disease: adenocarcinoma; non-small cell lung cancer (Cell Line Ontology, CLO_0008045)
Set type: cell line
Association: gene-cell line associations by mutation of gene in cell line
Measurement: single nucleotide polymorphism by microarray

Genes (153):
AADAC, ABCD4, ACIN1, ACTN4, AGRN, ANKRD12, ANKRD13A, ANKRD13B, ANKRD26, APLP2, AQR, ARID5B, ARMH3, ASH1L, ATE1, ATOSB, B9D2, BBS10, BCL2L12, BIRC3, CAMKV, CAMSAP1, CAPRIN1, COL1A1, COPS6,
COX10, CPS1, CRYL1, CTH, CTNNBL1, DAGLA, DCAF4L1, DDX17, DDX60L, DEPDC1B, DEPDC7, DIP2C, DPF1, DPY19L4, DYSF, EHHADH, ENGASE, EPHB2, ETV1, FASTKD4, FAT1, FIBCD1, FKBP5, FLNC, GAK,
GFOD1, GGNBP2, GNE, GPC6, GZF1, HACE1, HMG20B, HTRA2, HYOU1, IGFN1, INPPL1, IQGAP3, IRS2, ITPKB, ITPR3, KIF21B, KIF3B, LRP5, MACF1, MAN1A1, MARCKS, MARK4, MDC1, MUC16, MYH15,
MYO9A, NCOA2, NCOR2, NDUFS4, NEURL2, NINL, NIT1, NOTCH2, NPBWR1, NRDE2, NUP88, OBSCN, OLFML2A, OPLAH, ORAI3, PAAF1, PARP1, PCDHB13, PCF11, PCGF1, PCLO, PDP2, PGS1, PIAS4, PNISR,
PPP4R3A, PRSS41, PRX, PSME4, PTCH1, PTK2B, PYGL, QRICH1, RBBP8, ROCK2, RSAD2, SDS, SETD2, SLC6A6, SMAP1, SNRNP35, STAG1, STAT6, STIM2, STK11, STK36, SYNJ2, TBC1D30, TCF7, TEAD2,
TIAL1, TLCD4, TLCD4-RWDD3, TLN2, TMEM131, TNFRSF18, TNS1, TP53, TRPS1, UQCC3, USH1C, VANGL1, VANGL2, WDR46, YME1L1, ZBTB14, ZBTB40, ZNF263, ZNF292, ZNF33B, ZNF579, ZNF607, ZNF670, ZNF74, ZNF746,
ZNF771, ZNF783, ZNF786
